primary autosomal recessive microcephaly 17
Homo sapiens, Alliance of Genome Resources disease annotations

A primary autosomal recessive microcephaly that has material basis in homozygous or compound heterozygous mutation in the CIT gene on chromosome 12q24.

Identifier: DOID:0070288
Synonyms: CIT-RELATED CONDITION; MCPH17
Parent terms: is a autosomal recessive primary microcephaly
Evidence codes: IAGP association of genotype and phenotype

Associated genes (1):
- CIT (citron rho-interacting serine/threonine kinase): implicated, IAGP
